plasma membrane to endosome transport
Bos taurus, Gene Ontology annotations

Transport of a vesicle from the plasma membrane to the endosome.

Identifier: GO:0048227
Parent terms: is a vesicle-mediated transport
Aspect: biological process
Evidence codes: IBA biological aspect of ancestor; IEA electronic annotation; ISS sequence or structural similarity

Genes annotated directly (6):
- USP6NL (USP6 N-terminal like): involved in, IEA
- RAB5B (RAB5B, member RAS oncogene family): involved in, IEA
- SGSM3 (small G protein signaling modulator 3): involved in, ISS; IEA
- RAB5C (RAB5C, member RAS oncogene family): involved in, IEA; ISS
- COMMD1 (copper metabolism domain containing 1): involved in, IBA; IEA
- RAB5A (RAB5A, member RAS oncogene family): involved in, ISS
